microRNA set: SVIP
Species: Homo sapiens
Database: miEAA, miRTarBase mature

microRNAs (26):
hsa-miR-6847-3p, hsa-miR-6511b-5p, hsa-miR-4284, hsa-miR-5011-5p, hsa-miR-1277-5p, hsa-miR-24-3p, hsa-miR-214-5p, hsa-miR-511-3p, hsa-miR-5692b, hsa-miR-6811-5p, hsa-miR-3178, hsa-miR-374a-5p, hsa-miR-6499-5p, hsa-miR-7977, hsa-miR-190a-3p, hsa-miR-410-3p, hsa-miR-6514-3p, hsa-miR-5692c, hsa-miR-374b-5p, hsa-miR-369-3p, hsa-miR-4789-3p, hsa-miR-656-3p, hsa-miR-590-3p, hsa-miR-103a-3p, hsa-miR-6811-3p,
hsa-miR-4775
